Compound: vigabatrin
Species: Homo sapiens
Database: DSigDB
Evidence: PubChem bioassay activity

Targets (1):
- ABCB1 (ATP binding cassette subfamily B member 1)
